# immunodeficiency 89

Organism: Rattus norvegicus
Source: Alliance of Genome Resources disease annotations
Evidence codes: IEA electronic annotation

A primary immunodeficiency disease that is characterized by adult onset of recurrent infections, allergies, microcytic anemia, and Crohn disease and that has material basis in homozygous mutation in the CARD10 gene on chromosome 22q13.

Associated genes (1):
- Card10 (caspase recruitment domain family, member 10): implicated via orthology, IEA based on CARD10 (Hsa)

Identifier: DOID:0061059
Synonyms: IMD89; immunodeficiency 89 and autoimmunity
Parent terms: is a autosomal recessive disease; is a autoimmune disease; is a primary immunodeficiency disease
